Set: phosphatidic acid transfer activity
Species: Homo sapiens
Database: Harmonizome dataset GO Molecular Function Annotations 2023
Description: Enables the directed movement of phosphatidic acid into, out of or within a cell, or between cells. Phosphatidic acid refers to a glycophospholipids with, in general, a saturated fatty acid bonded to carbon-1, an unsaturated fatty acid bonded to carbon-2, and a phosphate group bonded to carbon-3. (Gene Ontology, GO_1990050)
Link: http://amigo.geneontology.org/amigo/term/GO:1990050
Set type: molecular function
Association: gene-molecular function associations from curated gene annotations
Measurement: association by literature curation

Genes (7):
- PITPNC1 (phosphatidylinositol transfer protein cytoplasmic 1)
- PLTP (phospholipid transfer protein)
- PRELID1 (PRELI domain containing 1)
- PRELID2 (PRELI domain containing 2)
- PRELID3A (PRELI domain containing 3A)
- PRELID3B (PRELI domain containing 3B)
- TRIAP1 (TP53 regulated inhibitor of apoptosis 1)
